GO term: regulation of rRNA processing
Species: Macaca mulatta
Database: Gene Ontology annotations
Description: Any process that modulates the frequency, rate or extent of rRNA processing.
Identifier: GO:2000232
Parent terms: is a regulation of gene expression; is a regulation of RNA metabolic process
Regulates: regulates rRNA processing
Child terms with annotated genes: negative regulation of rRNA processing (1); positive regulation of rRNA processing (10)
Aspect: biological process
Evidence codes: IEA electronic annotation

Genes annotated directly (3):
- USP36 (ubiquitin specific peptidase 36): involved in, IEA
- METTL18 (methyltransferase 18, RPL3 N3(tau)-histidine): involved in, IEA
- YTHDF2 (YTH N6-methyladenosine RNA binding protein F2): involved in, IEA

Further genes annotated to more specific terms (11):
- UTP15 (UTP15 small subunit processome component)
- RIOK1 (RIO kinase 1)
- BUD23 (BUD23 rRNA methyltransferase and ribosome maturation factor)
- KAT2B (lysine acetyltransferase 2B)
- WDR43 (WD repeat domain 43)
- DIMT1 (DIM1 rRNA methyltransferase and ribosome maturation factor)
- TRMT112 (tRNA methyltransferase activator subunit 11-2)
- SIRT7 (sirtuin 7)
- HEATR1 (HEAT repeat containing 1)
- WDR75 (WD repeat domain 75)
- RIOK2 (RIO kinase 2)
